# embryonic pattern specification (GO:0009880)

Organism: Rattus norvegicus
Source: miEAA, GO Annotations indirect mature

microRNAs (2):
rno-miR-31a-5p rno-miR-30b-5p
